# primary ciliary dyskinesia 28

Organism: Xenopus tropicalis
Source: Alliance of Genome Resources disease annotations
Evidence codes: IEA electronic annotation

A primary ciliary dyskinesia that is characterized by autosomal recessive inheritance with outer and inner dynein arm defect, recurrent upper and lower airway disease, bronchiectasis, and decreased fertility and has material basis in homozygous or compound heterozygous mutation in the SPAG1 gene on chromosome 8q22.

Associated genes (1):
- spag1 (sperm associated antigen 1): implicated via orthology, IEA based on SPAG1 (Hsa)

Identifier: DOID:0110607
Synonyms: CILD28; primary ciliary dyskinesia 28 with or without situs inversus; SPAG1-RELATED DISORDERS
Parent terms: is a primary ciliary dyskinesia
